# embryonic/larval fat body (part 1 of 2)

Organism: Drosophila melanogaster
Source: Alliance of Genome Resources curated wild-type expression

Fully developed fat body of the late embryo (from stage 17 onward) or the larva. It is a bilateral, multilobed organ that extends the length of the insect (Butterworth et al., 1965). It is one cell thick and between one and ten cells wide (Butterworth et al., 1965). Large holes and clefts form during stage 17, giving the fat body its definitive larval form (Campos-Ortega and Hartenstein, 1997).

Genes expressed here (488):
- nom: (embryonic stage 14, RNA in situ); (embryonic stage 16, RNA in situ); 2 more
- CG3999: (embryonic stage 13, RNA in situ); (embryonic stage 14, RNA in situ); 2 more
- Bsg: (wandering third instar larval stage, in situ reporter)
- PGRP-LA: (larval stage, RT-PCR) PMID:23922788
- puml (pummelig): (embryonic stage 14, RNA in situ); (embryonic stage 15, RNA in situ); 2 more
- whd: (larval stage, RT-PCR) PMID:20061394
- Cyp18a1: (early third instar larval stage, RNA in situ) PMID:20932968
- BHD: (larval stage, in situ reporter) PMID:23799055
- Egfr: (embryonic stage 17, RNA in situ) PMID:1674921; (larval stage, RNA in situ) PMID:1674921; 1 more
- SpdS: (embryonic stage 13, RNA in situ); (embryonic stage 15, RNA in situ); 2 more
- Seipin: (larval stage, RNA in situ) PMID:21533227; (larval stage, RT-PCR) PMID:21533227
- kon: (embryonic stage 14, RNA in situ); (embryonic stage 13, RNA in situ); 2 more
- Hr4: (third instar larval stage, immunohistochemistry) PMID:21980261
- tsl: (embryonic stage 14, RNA in situ); (embryonic stage 16, RNA in situ); 2 more
- eEF1alpha1: (wandering third instar larval stage, in situ reporter)
- Gnmt: (embryonic stage 13, RNA in situ); (embryonic stage 14, RNA in situ); 2 more
- nocte: (larval stage, in situ reporter) PMID:36271407
- CG15739 (uncharacterized protein): (embryonic stage 13, RNA in situ); (embryonic stage 14, RNA in situ); 2 more
- Pino (Pinocchio): (embryonic stage 15, RNA in situ); (embryonic stage 13, RNA in situ); 2 more
- Pfdn5: (embryonic stage 14, RNA in situ); (embryonic stage 16, RNA in situ); 2 more
- Abd-B: (early third instar larval stage, in situ reporter) PMID:24389064; (early third instar larval stage, immunohistochemistry) PMID:24389064; 1 more
- Ost48: (embryonic stage 16, RNA in situ); (embryonic stage 13, RNA in situ); 2 more
- daw: (embryonic stage 13, RNA in situ); (embryonic stage 14, RNA in situ); 2 more
- Cyt-b5-r: (embryonic stage 16, RNA in situ); (embryonic stage 13, RNA in situ); 2 more
- OSCP1: (third instar larval stage, immunohistochemistry) PMID:24939707
- Der-1: (embryonic stage 15, RNA in situ); (embryonic stage 14, RNA in situ); 2 more
- Nplp2: (embryonic stage 13, RNA in situ); (embryonic stage 14, RNA in situ); 2 more
- Hexim: (third instar larval stage, immunohistochemistry) PMID:22379134
- Tsp2A: (embryonic stage 14, RNA in situ); (embryonic stage 15, RNA in situ); 2 more
- RPA1 (Replication protein A1): (embryonic stage 16, RNA in situ); (embryonic stage 13, RNA in situ); 2 more
- santa-maria (scavenger receptor acting in neural tissue and majority of rhodopsin is absent): (third instar - cleared gut stage, RNA in situ) PMID:21948708
- Aldh-III: (embryonic stage 14, RNA in situ); (embryonic stage 16, RNA in situ); 2 more
- sigmar: (embryonic stage 15, RNA in situ) PMID:25836674; (embryonic stage 16, RNA in situ) PMID:25836674; 2 more
- CG5849: (embryonic stage 16, RNA in situ); (embryonic stage 15, RNA in situ); 2 more
- Mtp: (wandering third instar larval stage, RT-PCR) PMID:22844248
- Mdh2: (embryonic stage 15, RNA in situ); (embryonic stage 14, RNA in situ); 2 more
- faf: (larval stage, immunohistochemistry) PMID:1295747; (third instar larval stage, in situ reporter) PMID:1295747
- Mes2: (embryonic stage 15, RNA in situ); (embryonic stage 14, RNA in situ); 2 more
- Fmo-1: (embryonic stage 16, RNA in situ); (embryonic stage 14, RNA in situ); 2 more
- bnl: (wandering third instar larval stage, in situ reporter)
- Idgf3: (embryonic stage 13, RNA in situ); (embryonic stage 14, RNA in situ); 4 more
- Tailor: (embryonic stage 14, RNA in situ); (embryonic stage 15, RNA in situ); 2 more
- pont: (early third instar larval stage, immunohistochemistry) PMID:24389064; (embryonic stage 16, RNA in situ); 3 more
- CalpA: (larval stage, immunohistochemistry) PMID:7823949
- CG8531: (embryonic stage 16, RNA in situ); (embryonic stage 13, RNA in situ); 2 more
- fat-spondin: (embryonic stage 14, RNA in situ); (embryonic stage 15, RNA in situ); 2 more
- l(3)j5B6: (wandering third instar larval stage, in situ reporter)
- FASN1: (third instar larval stage, RT-PCR) PMID:16399502
- RpL8: (third instar larval stage, northern) PMID:10333574
- CG8160: (embryonic stage 13, RNA in situ); (embryonic stage 14, RNA in situ); 2 more
- ash2: (late third instar larval stage, immunohistochemistry) PMID:8889525
- Chi: (larval stage, immunohistochemistry) PMID:9334334
- dsx: (third instar larval stage, in situ reporter) PMID:20305646; (wandering third instar larval stage, in situ reporter) PMID:20454565
- Egm: (embryonic stage 15, RNA in situ); (embryonic stage 13, RNA in situ); 2 more
- l(3)mbn: (larval stage, northern) PMID:8174791
- Snmp1: (third instar - uncleared gut stage, RNA in situ) PMID:21948708
- ps: (embryonic stage 14, RNA in situ); (embryonic stage 15, RNA in situ); 2 more
- vib: (wandering third instar larval stage, in situ reporter)
- Cyp6w1: (third instar larval stage, RNA in situ) PMID:19289821
- CG7227: (embryonic stage 16, RNA in situ); (third instar - uncleared gut stage, RNA in situ) PMID:21948708; 3 more
- CG8839 (uncharacterized protein): (embryonic stage 13, RNA in situ); (embryonic stage 15, RNA in situ); 2 more
- Orct: (embryonic stage 15, RNA in situ); (embryonic stage 13, RNA in situ); 2 more
- CG5885: (embryonic stage 15, RNA in situ); (embryonic stage 14, RNA in situ); 2 more
- Fkbp39 (FK506-binding protein 39kD): (embryonic stage 16, RNA in situ); (embryonic stage 14, RNA in situ); 2 more
- Lip3 (Lipase 3): (larval stage, northern) PMID:9566193
- spidey: (embryonic stage 13, RNA in situ); (embryonic stage 15, RNA in situ); 2 more
- lncRNA:CR43650 (long non-coding RNA:CR43650): (wandering third instar larval stage, in situ reporter)
- CG4829: (embryonic stage 15, RNA in situ); (embryonic stage 16, RNA in situ); 2 more
- Def: (larval stage, RNA in situ) PMID:8168509
- boc: (wandering third instar larval stage, in situ reporter)
- Mvl: (third instar larval stage, immunohistochemistry) PMID:16651563
- slif: (third instar larval stage, immunohistochemistry) PMID:16785324
- Pxn: (larval stage, RNA in situ) PMID:8062820
- Cpr49Ac: (embryonic stage 14, RNA in situ); (embryonic stage 15, RNA in situ); 2 more
- Obp99c: (embryonic stage 15, RNA in situ); (embryonic stage 14, RNA in situ); 2 more
- mahe: (wandering third instar larval stage, RT-PCR) PMID:26400611
- usp: (wandering third instar larval stage, western) PMID:8088449
- zfh1: (embryonic stage 14, RNA in situ); (embryonic stage 15, RNA in situ); 2 more
- wcy: (wandering third instar larval stage, immunohistochemistry) PMID:26812014
- CG14715: (embryonic stage 16, RNA in situ); (embryonic stage 14, RNA in situ); 2 more
- Idgf6 (Imaginal disc growth factor 6): (larval stage, northern) PMID:7875581; (larval stage, western) PMID:7875581
- trx: (larval stage, immunohistochemistry) PMID:12835385
- CG7920 (uncharacterized protein): (embryonic stage 13, RNA in situ); (embryonic stage 14, RNA in situ); 2 more
- janA: (third instar larval stage, in situ reporter) PMID:7700229
- Dr: (embryonic stage 12, northern) PMID:8887329; (embryonic stage, northern) PMID:7556942; 2 more
- Est-6: (embryonic stage 15, RNA in situ); (embryonic stage 16, RNA in situ); 2 more
- Adhr: (embryonic stage 16, RNA in situ); (embryonic stage 13, RNA in situ); 2 more
- SREBP: (third instar - uncleared gut stage, in situ reporter) PMID:16753579; (third instar larval stage, RT-PCR) PMID:16399502; 14 more
- Jheh1: (embryonic stage 15, RNA in situ); (embryonic stage 13, RNA in situ); 2 more
- CG9743: (embryonic stage 14, RNA in situ); (embryonic stage 15, RNA in situ); 2 more
- scf: (late embryonic stage, immunohistochemistry) PMID:9774687; (larval stage, immunohistochemistry) PMID:9774687; 4 more
- CG10026: (embryonic stage 13, RNA in situ); (embryonic stage 16, RNA in situ); 2 more
- fus: (embryonic stage 15, RNA in situ); (embryonic stage 13, RNA in situ); 3 more
- Ama: (embryonic stage 14, immunohistochemistry) PMID:10970840; (embryonic stage 15, immunohistochemistry) PMID:10970840; 1 more
- Kyat: (embryonic stage 14, RNA in situ); (embryonic stage 16, RNA in situ); 2 more
- Glt: (embryonic stage 13, RNA in situ); (embryonic stage 15, RNA in situ); 2 more
- l(2)37Bb: (embryonic stage 14, RNA in situ); (embryonic stage 16, RNA in situ); 2 more
- krz: (third instar larval stage, northern) PMID:10880488
- lt: (third instar larval stage, RNA in situ) PMID:9649533; (larval stage, northern) PMID:2111263
- Dyro: (third instar larval stage, RT-PCR) PMID:33319966
- CG17752: (embryonic stage 15, RNA in situ); (embryonic stage 13, RNA in situ); 2 more
- alpha-Est7: (embryonic stage 13, RNA in situ); (embryonic stage 15, RNA in situ); 2 more
- Dif: (embryonic stage 14, RNA in situ); (embryonic stage 16, RNA in situ); 3 more
- kraken: (third instar larval stage, RNA in situ) PMID:9831651
- Shmt: (embryonic stage 13, RNA in situ); (embryonic stage 14, RNA in situ); 2 more
- gem: (embryonic stage 13, RNA in situ); (embryonic stage 16, RNA in situ); 2 more
- Atg17: (larval stage, western) PMID:24419107
- CG9663: (embryonic stage 16, RNA in situ); (embryonic stage 14, RNA in situ); 2 more
- P32: (embryonic stage 15, RNA in situ); (embryonic stage 16, RNA in situ); 2 more
- CecA1: (larval stage, in situ reporter) PMID:8345514
- Lpin: (third instar larval stage, immunohistochemistry) PMID:21300783; (third instar larval stage, northern) PMID:20977671; 2 more
- Rel: (embryonic stage 16, RNA in situ); (embryonic stage 13, RNA in situ); 2 more
- Pc: (larval stage, immunohistochemistry) PMID:12835385
- CG9837: (embryonic stage 14, RNA in situ); (embryonic stage 13, RNA in situ); 2 more
- kri (krishah): (wandering third instar larval stage, RNA in situ) PMID:26271729
- ninaD: (wandering third instar larval stage, RNA in situ) PMID:21948708; (third instar - uncleared gut stage, RNA in situ) PMID:21948708
- for: (third instar larval stage, in situ reporter) PMID:30303018
- Gs1: (embryonic stage 15, RNA in situ); (embryonic stage 14, RNA in situ); 2 more
- Fmo-2: (embryonic stage 14, RNA in situ); (embryonic stage 16, RNA in situ); 2 more
- Kr-h1 (Kruppel homolog 1): (wandering third instar larval stage, in situ reporter) PMID:29255055; (prepupal stage P1, northern) PMID:10772791
- Idgf2: (embryonic stage, RNA in situ) PMID:9847235; (larval stage, RNA in situ) PMID:9847235; 5 more
- CG1910 (uncharacterized protein): (embryonic stage 13, RNA in situ); (embryonic stage 14, RNA in situ); 2 more
- Ldsdh1: (embryonic stage 16, RNA in situ); (wandering third instar larval stage, immunohistochemistry) PMID:28775149; 5 more
- ci: (third instar larval stage, RT-PCR) PMID:16399502
- Lgr3: (wandering third instar larval stage, RT-PCR) PMID:25064813
- Cyp4s3: (third instar larval stage, RNA in situ) PMID:19289821
- Catsup: (embryonic stage 13, RNA in situ); (embryonic stage 14, RNA in situ); 2 more
- sina (seven in absentia): (third instar larval stage, immunohistochemistry) PMID:2146028
- Met (Methoprene-tolerant): (wandering third instar larval stage, in situ reporter) PMID:29255055; (wandering third instar larval stage, in situ reporter) PMID:28522854; 1 more
- CadN: (wandering third instar larval stage, in situ reporter)
- Prosalpha4: (embryonic stage 15, RNA in situ); (embryonic stage 13, RNA in situ); 2 more
- CG7149: (embryonic stage 14, RNA in situ); (embryonic stage 13, RNA in situ); 2 more
- eEF1delta: (embryonic stage 13, RNA in situ); (embryonic stage 14, RNA in situ); 2 more
- Pfas: (embryonic stage 15, RNA in situ); (embryonic stage 16, RNA in situ); 2 more
- Tep1: (larval stage, in situ reporter) PMID:21063077; (larval stage, in situ reporter)
- Cyp4d1: (third instar larval stage, RNA in situ) PMID:19289821
- schlank: (larval stage, immunohistochemistry) PMID:26950647; (third instar larval stage, immunohistochemistry) PMID:19834458
- Pdi: (embryonic stage 15, RNA in situ); (embryonic stage 16, RNA in situ); 2 more
- ERp60: (embryonic stage 16, RNA in situ); (embryonic stage 15, RNA in situ); 2 more
- pes (peste): (third instar - cleared gut stage, RNA in situ) PMID:21948708; (wandering third instar larval stage, RNA in situ) PMID:21948708
- phu: (embryonic stage 15, RNA in situ); (embryonic stage 16, RNA in situ); 2 more
- LanB2: (embryonic stage 15, RNA in situ) PMID:21387145; (embryonic stage 15, RNA in situ) PMID:1425586; 9 more
- bw: (embryonic stage 16, RNA in situ); (embryonic stage 15, RNA in situ); 2 more
- Sik2 (Salt-inducible kinase 2): (third instar larval stage, RT-PCR) PMID:21127058
- osa: (third instar larval stage, immunohistochemistry) PMID:24389064
- nsl1: (wandering third instar larval stage, in situ reporter)
- CG42327: (wandering third instar larval stage, in situ reporter)
- odd: (embryonic stage 13, RNA in situ); (embryonic stage 16, RNA in situ); 2 more
- CG11267: (embryonic stage 16, RNA in situ); (embryonic stage 13, RNA in situ); 2 more
- CG2736: (embryonic stage 16, RNA in situ); (embryonic stage 15, RNA in situ); 4 more
- Rac2 (Rac2): (embryonic stage 16, RNA in situ); (embryonic stage 13, RNA in situ); 2 more
- Cth: (embryonic stage 14, RNA in situ); (embryonic stage 13, RNA in situ); 3 more
- br: (wandering third instar larval stage, in situ reporter) PMID:22087234; (wandering third instar larval stage, immunohistochemistry) PMID:22087234
- CG9932 (uncharacterized protein): (embryonic stage 16, RNA in situ); (embryonic stage 15, RNA in situ); 2 more
- Npc2g: (embryonic stage 15, RNA in situ); (embryonic stage 15, RNA in situ) PMID:17804599; 7 more
- zld: (embryonic stage 15, RNA in situ); (embryonic stage 16, RNA in situ); 2 more
- NimB1: (embryonic stage 16, RNA in situ); (embryonic stage 13, RNA in situ); 2 more
- MFS14: (embryonic stage 15, RNA in situ) PMID:18255354; (embryonic stage 15, RNA in situ); 4 more
- Myc: (embryonic stage 16, RNA in situ); (embryonic stage 13, RNA in situ); 2 more
- pug: (embryonic stage 15, RNA in situ); (embryonic stage 16, RNA in situ); 2 more
- Fer1HCH: (embryonic stage 13, RNA in situ); (embryonic stage 16, RNA in situ); 2 more
- Lsp1gamma: (third instar larval stage, northern) PMID:6199241; (second instar larval stage, protein expression) PMID:6199241; 6 more
- Pka-R2: (embryonic stage 13, RNA in situ); (embryonic stage 16, RNA in situ); 2 more
- Lectin-galC1: (larval stage, RT-PCR) PMID:16475980
- Sod1: (embryonic stage 13, RNA in situ); (embryonic stage 16, RNA in situ); 2 more
- fon: (embryonic stage 16, RNA in situ); (embryonic stage 15, RNA in situ); 2 more
- Nup54: (embryonic stage 13, RNA in situ); (embryonic stage 16, RNA in situ); 2 more
- Sid: (embryonic stage 15, RNA in situ); (embryonic stage 16, RNA in situ); 4 more
- sturkopf: (third instar larval stage, immunohistochemistry) PMID:23525007
- lectin-37Db: (larval stage, RT-PCR) PMID:16475980
- Cyp4p3: (third instar larval stage, RNA in situ) PMID:19289821
- CR43276: (wandering third instar larval stage, in situ reporter)
- AP-2alpha: (wandering third instar larval stage, in situ reporter)
- Dera: (embryonic stage 15, RNA in situ); (embryonic stage 16, RNA in situ); 2 more
- Pdp1: (embryonic stage 16, immunohistochemistry) PMID:10926776
- Cyp4e2: (embryonic stage 14, RNA in situ); (embryonic stage 15, RNA in situ); 2 more
- LysRS: (embryonic stage 13, RNA in situ); (embryonic stage 15, RNA in situ); 2 more
- Cyp6g1: (third instar larval stage, in situ reporter) PMID:16120680; (third instar larval stage, in situ reporter) PMID:23667524; 2 more
- Obp83cd: (embryonic stage 15, RNA in situ); (embryonic stage 14, RNA in situ); 2 more
- bwa: (embryonic stage 13, RNA in situ); (embryonic stage 15, RNA in situ); 2 more
- boss: (third instar larval stage, immunohistochemistry) PMID:18832180; (larval stage, RT-PCR) PMID:18832180
- Lsd-1: (embryonic stage 14, RNA in situ); (embryonic stage 16, RNA in situ); 5 more
- l(3)07615: (wandering third instar larval stage, in situ reporter)
- TP53INP: (prepupal stage, RT-PCR) PMID:20888228
- srl: (embryonic stage 14, RNA in situ); (embryonic stage 16, RNA in situ); 2 more
- Atx2: (third instar larval stage, western) PMID:27833845
- srp: (embryonic stage 14, immunohistochemistry) PMID:18815369; (embryonic stage 17, immunohistochemistry) PMID:18815369; 9 more
- beat-IIIc: (embryonic stage 13, RNA in situ); (embryonic stage 14, RNA in situ); 2 more
- eca: (embryonic stage 14, RNA in situ); (embryonic stage 13, RNA in situ); 2 more
- Adh: (larval stage, immunohistochemistry) PMID:1756967; (larval stage, protein function) PMID:2497742; 12 more
- Larp7: (larval stage, immunohistochemistry) PMID:22379134
- Miox: (embryonic stage 15, RNA in situ); (embryonic stage 13, RNA in situ); 2 more
- Gdh: (embryonic stage 15, RNA in situ); (embryonic stage 13, RNA in situ); 2 more
- Nepl18: (embryonic stage 14, RNA in situ); (embryonic stage 16, RNA in situ); 2 more
- Dph5: (embryonic stage 16, RNA in situ); (embryonic stage 14, RNA in situ); 2 more
- CG3505: (embryonic stage 16, RNA in situ); (embryonic stage 15, RNA in situ); 2 more
- Octbeta2R: (third instar larval stage, RT-PCR) PMID:25743690
- Mnt: (third instar larval stage, immunohistochemistry) PMID:16055719
- Lime: (embryonic stage 14, RNA in situ); (embryonic stage 13, RNA in situ); 2 more
- CG32687: (embryonic stage 13, RNA in situ); (embryonic stage 14, RNA in situ); 2 more
- Dcp-1: (wandering third instar larval stage, in situ reporter)
- gce (germ cell-expressed bHLH-PAS): (early third instar larval stage, RT-PCR) PMID:21968404; (wandering third instar larval stage, in situ reporter) PMID:28522854
- CG7322: (embryonic stage 16, RNA in situ); (embryonic stage 13, RNA in situ); 2 more
- GEFmeso: (embryonic stage 16, RNA in situ); (embryonic stage 13, RNA in situ); 2 more
- SCOT: (embryonic stage 13, RNA in situ); (embryonic stage 16, RNA in situ); 2 more
- BaraA1: (embryonic stage 14, RNA in situ); (embryonic stage 15, RNA in situ); 2 more
- vvl: (larval stage, immunohistochemistry) PMID:20457811
- Tapdelta: (embryonic stage 13, RNA in situ); (embryonic stage 16, RNA in situ); 2 more
- CG34132: (embryonic stage 13, RNA in situ); (embryonic stage 16, RNA in situ); 2 more
- CG2003: (embryonic stage 16, RNA in situ); (embryonic stage 13, RNA in situ); 2 more
- CG15717: (embryonic stage 16, RNA in situ); (embryonic stage 14, RNA in situ); 2 more
- foxo: (third instar larval stage, immunohistochemistry) PMID:20655917
- Tig: (embryonic stage 15, RNA in situ); (embryonic stage 14, RNA in situ); 3 more
- mthl10: (larval stage, RT-PCR) PMID:29229844
- MsrA: (larval stage, transcript expression) PMID:1295740; (embryonic stage 15, RNA in situ); 3 more
- CG11583: (embryonic stage 13, RNA in situ); (embryonic stage 15, RNA in situ); 2 more
- jagn: (embryonic stage 14, RNA in situ); (embryonic stage 16, RNA in situ); 2 more
- babo: (third instar larval stage, RT-PCR) PMID:19766717
- CG11241: (embryonic stage 16, RNA in situ); (embryonic stage 15, RNA in situ); 2 more
- CG8788: (embryonic stage 15, RNA in situ); (embryonic stage 16, RNA in situ); 2 more
- CG13937 (uncharacterized protein): (embryonic stage 14, RNA in situ); (embryonic stage 15, RNA in situ); 2 more
- Eip63F-1: (larval stage, RNA in situ) PMID:7671827
- PIG-M: (wandering third instar larval stage, in situ reporter)
- Nhe2: (embryonic stage 14, RNA in situ); (embryonic stage 15, RNA in situ); 2 more
- CG5618: (embryonic stage 13, RNA in situ); (embryonic stage 14, RNA in situ); 2 more
- CG1092: (embryonic stage 15, RNA in situ); (embryonic stage 14, RNA in situ); 2 more
- ptc (patched): (third instar larval stage, RT-PCR) PMID:16399502
- Sf3b6: (embryonic stage 15, RNA in situ); (embryonic stage 16, RNA in situ); 2 more
- CCHa2 (CCHamide-2): (larval stage, immunohistochemistry) PMID:26020940; (larval stage, RT-PCR) PMID:26020940
- PolE4: (third instar larval stage, in situ reporter) PMID:19150446
- Akr1B: (embryonic stage 14, RNA in situ); (embryonic stage 13, RNA in situ); 2 more
- Sry-beta: (third instar larval stage, in situ reporter) PMID:7700229
- Paics: (embryonic stage 16, RNA in situ); (embryonic stage 14, RNA in situ); 2 more
- Ddx56: (larval stage, northern) PMID:9520435
- Nup50: (embryonic stage 13, RNA in situ); (embryonic stage 14, RNA in situ); 2 more
- Muc11A (Mucin 11A): (third instar larval stage, RT-PCR) PMID:18725942
- dpr17: (embryonic stage 13, RNA in situ); (embryonic stage 16, RNA in situ); 2 more
- CG8745: (embryonic stage 16, RNA in situ); (embryonic stage 14, RNA in situ); 2 more
- Irc: (embryonic stage 16, RNA in situ); (embryonic stage 13, RNA in situ); 2 more
- Tep4: (embryonic stage 16, RNA in situ); (embryonic stage 15, RNA in situ); 3 more
- snz: (larval stage, in situ reporter) PMID:18478054
- BaraA2 (Baramicin A2): (embryonic stage 14, RNA in situ); (embryonic stage 13, RNA in situ); 2 more

Identifier: FBbt:00001704
Synonyms: larval fat body; larval fatbody
Parent terms: is a fat body; is a somatic trunk mesoderm derivative; part of larval adipose system
